# apoplexy; stroke

Organism: Homo sapiens
Source: Harmonizome dataset GAD Gene-Disease Associations
Set type: disease
Association: gene-disease associations curated from genetic association studies
Measurement: genetic association by data aggregation from genome-wide association and other genetic association studies

disease cluster belonging to disease group cardiovascular (Genetic Association Database)

Genes (38):
- XRCC1 (X-ray repair cross complementing 1)
- BDNF (brain derived neurotrophic factor)
- APEX1 (apurinic/apyrimidinic endodeoxyribonuclease 1)
- EPHX2 (epoxide hydrolase 2)
- ADRB2 (adrenoceptor beta 2)
- PON1 (paraoxonase 1)
- CYP4A11 (cytochrome P450 family 4 subfamily A member 11)
- F8 (coagulation factor VIII)
- MTR (5-methyltetrahydrofolate-homocysteine methyltransferase)
- MMP2 (matrix metallopeptidase 2)
- MMP9 (matrix metallopeptidase 9)
- TFPI (tissue factor pathway inhibitor)
- AGT (angiotensinogen)
- TGFB1 (transforming growth factor beta 1)
- SERPINE1 (serpin family E member 1)
- NOS3 (nitric oxide synthase 3)
- CYP2J2 (cytochrome P450 family 2 subfamily J member 2)
- IL6 (interleukin 6)
- GP1BA (glycoprotein Ib platelet subunit alpha)
- SLC6A4 (solute carrier family 6 member 4)
- CETP (cholesteryl ester transfer protein)
- TNF (tumor necrosis factor)
- PPARG (peroxisome proliferator activated receptor gamma)
- IL1B (interleukin 1 beta)
- XK (X-linked Kx blood group antigen, Kell and VPS13A binding protein)
- MTHFR (methylenetetrahydrofolate reductase)
- IGF1 (insulin like growth factor 1)
- ERCC2 (ERCC excision repair 2, TFIIH core complex helicase subunit)
- SERPINI1 (serpin family I member 1)
- ACE (angiotensin I converting enzyme)
- ANGPT1 (angiopoietin 1)
- AGTR1 (angiotensin II receptor type 1)
- CYP4F2 (cytochrome P450 family 4 subfamily F member 2)
- LPL (lipoprotein lipase)
- F7 (coagulation factor VII)
- APOE (apolipoprotein E)
- ITGA2 (integrin subunit alpha 2)
- PDE4D (phosphodiesterase 4D)
